isolated growth hormone deficiency type IB
Danio rerio, Alliance of Genome Resources disease annotations

An isolated growth hormone deficiency characterized by autosomal recessive inheritance of low but detectable levels of GH, short stature, significantly retarded bone age, and a positive response and immunologic tolerance to growth hormone therapy that has material basis in mutation in the GH1 or GHRHR genes on chromosomes 17q23.3 and 7p14.3, respectively.

Identifier: DOID:0060874
Synonyms: congenital IGHD type IB; congenital isolated GH deficiency type IB; congenital isolated growth hormone deficiency type IB; dwarfism of Sindh; GHRHR-RELATED CONDITION; GHRHR-RELATED DISORDERS
Parent terms: is a isolated growth hormone deficiency; is a pituitary gland disease
Evidence codes: IEA electronic annotation

Associated genes (6):
- gh1 (growth hormone 1): implicated via orthology, IEA based on GH1 (Hsa)
- ghrhra (growth hormone releasing hormone receptor a): implicated via orthology, IEA based on GHRHR (Hsa)
- ghrhrb (growth hormone releasing hormone receptor b): implicated via orthology, IEA based on GHRHR (Hsa)
- ghrhrl (growth hormone releasing hormone receptor, like): implicated via orthology, IEA based on GHRHR (Hsa)
- smtla (somatolactin alpha): implicated via orthology, IEA based on GH1 (Hsa)
- smtlb (somatolactin beta): implicated via orthology, IEA based on GH1 (Hsa)
